Gene set: melanocyte migration (GO:0097324)
Species: Danio rerio
Database: FishEnrichr library GO Biological Process 2018
Set type: genes annotated to a Gene Ontology biological process

Genes (10):
bace2 csf1ra gja5b igsf11 kcnj13 kita lmln ltk psenen slc24a5
